Disease: angiokeratoma
Species: Mus musculus
Database: Alliance of Genome Resources disease annotations
Description: A vascular, horny neoplasm of the skin characterized by TELANGIECTASIS and secondary epithelial changes including acanthosis and hyperkeratosis.
Identifier: DOID:479
Synonyms: angiokeratoma of skin; Angiokeratomas; cutaneous angiokeratoma; skin angiokeratoma
Parent terms: is a skin hemangioma; is a Vascular Tissue Neoplasms
Evidence codes: IEA electronic annotation

Associated genes (1):
- Naga (N-acetyl galactosaminidase, alpha): implicated via orthology, IEA based on NAGA (Hsa)
